# Nucleolar chromatin

Organism: Homo sapiens
Source: Enrichr library Jensen COMPARTMENTS
Set type: proteins located in a subcellular compartment
Resource: http://compartments.jensenlab.org/

Genes (101):
SAXO6, RRS1, 18S, RPTOR, ZFP37, H1-10, PNLIP, U2, 28S, RTN4IP1, MN1, H4C1, CD1A, IVL, FUT3, BAZ2A, SP2, CDC14A, 5S, LDLRAP1, CTBP2, TPM1, H4C16, H4C8, H4C5,
GNL1, H4C4, 45S, CCKBR, EXOC1, ADCY5, H4C11, SIRT2, GNL3, GGA2, F11R, PITX2, USH1G, CBX3, BMP15, NOA1, NXN, H4C3, LARGE-AS1, H4C13, FGF10, WNT10A, CLEC3B, PRNA, COIL,
CARM1, PARP9, BAZ1B, CHRM2, KNOP1, NUCLEOLIN, DESI2, P3H4, NPM1, TFAP2A, H4C15, SPRY1, ING1, FAM20C, CDC27, H4C2, ZNF106, POLI, GDF6, OPA3, H4C9, H4C12, TTF1, AMD1, H4C6,
H4C14, PCSK5, ZPBP, FBL, UBTF, H1-0, TECR, PGD, CSNK2A1, PRINS, FANCL, TOP1, EID2, FGF19, NDUFA6, RNF20, GPI, CFB, RNU1-1, PYDC1, POR, POLR1G, TSPYL1, SETDB1, ZNF135,
BAZ1A
